# mouth

Organism: Homo sapiens
Source: Harmonizome dataset TISSUES Experimental Tissue Protein Expression Evidence Scores
Set type: tissue
Association: protein-tissue associations by integrating evidence from experimental studies
Measurement: association by data aggregation

The natural opening through which food passes into the body of an animal and which in vertebrates is typically bounded externally by the lips and internally by the pharynx and encloses the tongue, gums, and teeth. (BRENDA Tissue and Enzyme Source Ontology, BTO_0001090)

Genes (708):
B2M, SLC2A1, EEF1G, MYL6, PRH2, LYZ, RPS19, SACK1A, HSPA1A, HDLBP, TPI1, EMP1, TMSB4X, BPIFA1, SMCR8, EIF4G2, HTN3, TCHH, KRT13, KRT14, HLA-DRA, IGLJ3, H3-3B, COL17A1, HSPA8,
KRT6A, LMNA, HSP90AA1, AKR1C1, P4HB, ANXA2, COL9A3, IGLC1, FHL1, COPB2, GANAB, RFPL4A, SMR3B, ALDOA, RPL3, OS9, FTL, SEPTIN9, NUCKS1, DAZAP2, PRR4, UBB, CLCA2, VCP, CALM2,
STATH, SERPINB6, APLP2, EEF1A1, SEC61A1, TUBA1A, TPT1, JCHAIN, TSTD1, IGHG1, HTN1, SLC35A4, ZG16B, GRN, KLHL41, RPL10, GSN, CST4, AMY2B, TOMM20, VAT1, SERINC1, PSME3, CST2, NET1,
LAMC2, C1QTNF9, MAT2A, MYOF, MARS1, AZGP1, AMY2A, RPL4, RPL6, SAT1, RACK1, RPL7, MCM4, LDHB, SRSF2, NTRK2, CAVIN1, SKP1, ANXA1, NUCLEOLIN, NAP1L1, HBA2, SHC1, SERP1, IMMT,
ACTB, FAM182B, NFE2L2, MVP, EIF3C, LAMP2, FSTL1, MAN2B1, EIF2B1, MGAT1, MED24, NPM1, KLK1, BBS1, CSDE1, STAT6, ATP5F1A, COL1A1, PDIA3, TMED10, CD44, SLPI, PKP1, PRDX2, EEF2,
BPIFA2, QARS, FUS, RPS15A, DCAF11, PRB2, PRB4, COPB1, PLS3, SESN3, MIR1244-1, AMY1A, SREBF1, AZIN1, ELOVL5, RPS3A, BCAM, CA6, CST1, TGFBI, PIP, SERPINB5, CAPN1, FOS, S100A8,
CTNNB1, MAPK1, ADIPOR1, TUBA1B, TFRC, NCOA4, SLC38A5, SPRR2A, SEMA4B, EIF4G1, HNRNPA1, CDC42EP4, HMGN2, DCN, RPL13A, SPRR3, MUC7, MUC4, RPS6, SREBF2, ZNF750, TMPRSS4, RBM6, GBP6, STAT3,
CP, CS, ENO1, NAA50, POR, PRH1, TMED2, MYO1B, TP63, SELENOF, HNRNPK, MT-ATP8, RSPH1, CKAP2, ALDH3B2, DDR1, LAMA3, HBB, C1S, GLUL, TXNRD1, LTF, GNAS, BGN, CORO1C,
NDRG2, FN1, TMBIM1, SPRR1B, QRICH1, CRYAB, IFITM1, IFITM3, CDH3, TRAP1, CD9, CSRP1, NDUFA9, GCLC, NT5C2, SARAF, CSE1L, CLU, UNC45A, SCAF8, ENAH, MYD88, ALYREF, KEAP1, RPL41,
VAMP8, PPP1R8, MCM7, SRP14, HIF1A, CAPNS1, IGLV1-44, SLC25A3, SLC15A2, KPNB1, PKP3, RPLP0, RPLP1, MDH1, ABCF3, MYBPC1, CCN2, NUP210L, MCM2, MUC5B, HBA1, PDZD9, DSG3, PPP1R1B, PAX6,
CRISP3, RPLP2, NUDT5, RAMAC, GCDH, ATP1B1, CD276, CHAMP1, ALOX15, COQ8A, SSTR4, CCT3, ACTG1, ZNF207, SCGB3A1, AKR1C2, TRIM16, C6orf58, CPNE3, EHD2, NOL6, UGT1A1, HEXIM1, SEC61B, PGAM1,
RPL27A, CD164, SEC13, PCBP2, COX8A, CST3, RPS27L, RPS27A, SELL, TSPAN1, DSTN, HSPA9, DAP3, ENKUR, RPS4X, VASP, SLC25A6, SLC25A5, DAD1, COPA, DDX17, A2ML1, CRACR2B, CCR7, GSS,
PABPC1, POLD1, GSTK1, RRBP1, SERBP1, SAA1, ELOB, PPM1G, NUCB2, SRPRA, USP48, RPS7, DUSP6, SEMA4A, ACTA2, OTUD1, MYH2, SCEL, CAPN2, CLDN10, C1GALT1, GPX4, EIF4B, SND1, RPL10A,
MYO5B, GOT2, SPRR2F, SF3B1, RPS5, RPS3, RPS2, RPS9, RPS8, RPL29, RPL28, RPL24, RPL27, RPL26, RPL23, ACSL1, GTF2I, F11R, DNAJC8, HNRNPA2B1, LDHA, ERBB3, RPL36A, SPDYE3, HINT1,
ATP13A5, FAM170A, NARS1, TENT4A, COX7C, UBAP1, GNAI3, RPS13, RPS12, RPS11, FAM3D, ARHGDIB, GUK1, CFL1, RNF10, COX4I1, ATP6V0E1, SIX1, RETSAT, GJA1, TARS1, DEFB1, SRSF5, SRSF6, PIGR,
AKAP1, BAX, RPS17, RPS16, CDK9, RPL14, RPL15, RPL11, RPL13, RPL18, RPL19, PLEKHA7, ADGRG1, PPP2R1A, IVNS1ABP, NDUFC2, SF3A1, CAPRIN1, SGK1, SUMO2, HSP90AB1, RPS15, RPS14, RPS18, PTPRC,
ISG15, EIF4A2, IK, DHCR24, PARK7, VIM, HMCN2, ARF1, SUB1, TMSB4XP8, FAU, HERPUD1, SMR3A, RPL5, BPIFB2, BPIFB1, WFDC2, MCAM, ITM2B, EDF1, ECH1, NOP53, AP3M1, LAPTM4A, PRSS8,
AQP5, AQP3, FTH1, S100A11, RPL9, RPL8, PEBP1, PFKM, SSR2, SSR4, HM13, CKAP5, TMED3, HNRNPU, TMED9, HNRNPM, HNRNPC, CD59, NAXD, ELAPOR1, OAZ1, EEF1D, UBL5, EHF, FLNA,
LDLR, SULF1, FDCSP, KRT1, KRT7, KRT5, GRK2, POLDIP3, ODAM, APOD, LGALS3BP, MRPL47, ECE1, ACADVL, MRPS22, DES, CUX1, H3-3A, PSMD1, TUBB, HDAC2, THBD, CST5, CSTA, ZC3H18,
NUP93, PSAP, IGFBP5, TXNIP, BRD2, SRRM2, OGDH, CCL28, H3-5, MANEA, TMBIM6, CALM1, CALR, PAM, TLE5, LYPD3, CD24, HSD11B2, UBA52, CTSB, CTSD, PDPN, GNS, NACA, USP10,
USP11, RPL7A, NUDC, TPD52L1, GDI2, RPL36AL, TAGLN, GHITM, RPL17P9, RPL18A, PPT1, ADAM15, MGP, JPT2, HLA-DMB, TESC, ELAC2, BACC1, HLA-B, ACTN1, EZR, CNBP, YWHAE, RPSA2, RPL37A,
AP2B1, KIAA0753, KRT6C, KCNN4, CCDC181, COX6C, NUPR1, OGT, MUCL1, RPS24, RPS25, RPS23, RPS20, RPS21, RPS28, DSP, DNPEP, PPIB, PI3, RRM2, IGSF3, ITGB5, HNRNPL, GOLGB1, MAP7,
HLA-DQA1, XBP1, UBTF, RELA, COPS5, SLC31A2, SFRP1, NFKB1, RPS29, CIRBP, PRR27, TPP1, SURF4, STK38, ATP5MC3, ATP5MC2, KDM5B, GYS1, SP3, ATP2A1, ATP1A1, HLA-DPA1, VCL, NUP88, LGALS3,
LGALS1, GABARAP, CFAP57, DBI, RUSF1, PRDX5, FXYD2, FXYD3, MAFB, DHRS7, ENG, SMCO4, TP53, RBFOX2, PITRM1, RNASE1, RPL37, RPL31, DGKA, HSP90B1, HLA-DRB1, CD74, NQO1, FBXW7, GAPDH,
FSCN1, CD151, ZNF518B, RPL38, RPL39, RPL36, RPL34, RPL35, RPL32, RPL30, ATF4, GPI, PARP10, CSNK1D, DDX23, AGFG2, MUC21, TMEM123, EIF1, S100A6, S100A1, IFI6, KIF23, OPRPN, COPG1,
PFDN5, DDOST, EFTUD2, MDM2, CD63, RPL23A, ATP5ME, PRPF8, DMBT1, CALML5, TMSB10, MYL12A, CANX, ABHD2, IFI16, SEC11C, DDX5, HLA-C, RAD21, ATP5MF, MT1A, NAE1, UBAP2L, GMDS, TMEM59,
PDCD10, ME2, ATP5F1B, GABRP, KRT19, MIA3, TM9SF4, TM9SF2, CMTM2, NDUFA11, ELN, B4GALT4, HSPB1, PBXIP1, ALAD, PDCD4, KARS1, CTNND1, UBC, PKM, NOL10, GREM1, RBM8A, ANXA5, PYGM,
RPL35A, TCN1, DDX50, NPEPPS, RAB7A, HNRNPH1, HNRNPUL1, LPO, PSEN1, SPARC, EIF3E, EIF3L, NOL11, EPN3, CD81, LIMK2, ARL6IP5, PRKAR1A, TKT, UQCRB, PTPN1, BTF3, UAP1, PIAS3, GSTP1,
SDHA, EIF3K, HMGB1, S100A9, DSC2, SORD, IL1RN, FABP5
